# UPF1 (UPF1 RNA helicase and ATPase)

Organism: Homo sapiens
Source: TFLink, small-scale evidence

Targets (2):
- SLBP (stem-loop histone mRNA binding protein): inferred by curator [TRRUST]; PMID 25016523, 29087512
- NCBP1 (nuclear cap binding protein subunit 1): inferred by curator [TRRUST]; PMID 20691628, 29087512
